# intrinsic component of peroxisomal membrane

Organism: Homo sapiens
Source: miEAA, miRPathDB GO Cellular component mature

microRNAs (1):
hsa-miR-4318
